Organism: Rattus norvegicus
Source: Gene Ontology annotations
Aspect: cellular component
Evidence codes: IDA direct assay

Genes annotated directly (1):
- Pdlim4 (PDZ and LIM domain 4): located in, IDA PMID:15456832

GO term: recycling endosome lumen
The volume enclosed by the membranes of a recycling endosome.
Identifier: GO:0034777
Parent terms: is a endosome lumen; part of recycling endosome
